# Plasma membrane

Organism: Homo sapiens
Source: Harmonizome dataset CM4AI U2OS Cell Map Protein Localization Assemblies
Set type: biological term
Association: protein-biological term associations from integrated AP-MS interactions and IF imaging
Measurement: association by data aggregation

The membrane surrounding a cell that separates the cell from its external environment. It consists of a phospholipid bilayer and associated proteins. (Gene Ontology, GO_0005886)

Genes (352):
ABCA12, ABCB4, ABI1, ACKR3, ACTR10, ADAM10, ADD1, ADD3, AGRN, AHNAK, AIFM2, AKAP11, AKAP12, AMIGO2, ANK3, ANKFY1, ANKIB1, ANKLE2, ANKRD13A, ANKRD50, ANXA2, ARHGAP19, ARHGEF12, ARHGEF26, ARL14EP,
ARRB2, ARVCF, ASAP1, ASPM, ASPSCR1, ATP2B4, ATP6V0A2, ATP6V0A4, ATP6V0C, B2M, B3GALT2, BAIAP2, BAIAP2L1, BCL2L12, BCORL1, BFSP1, BORCS5, BRD1, C3orf38, CADM1, CAMK2G, CARMIL1, CAVIN2, CBFB, CCDC22,
CCDC8, CCNT2, CCNYL1, CD44, CD47, CD9, CD99L2, CDAN1, CDC25B, CDCA4, CDH2, CDH4, CDH8, CDK7, CEP295, CEP55, CEP63, CKAP5, CLCN5, CNOT12, COMMD4, COPRS, CORO1B, CRCP, CRK,
CSNK1G1, CSPG4, CSTB, CTDSPL, CTNNA1, CTNNB1, CTNND1, CTTN, CX3CL1, CYBC1, CYTH2, DBN1, DCAF6, DCBLD2, DCHS2, DDAH1, DDR2, DDX60L, DFFA, DHRS7B, DHX34, DIAPH3, DIRAS1, DIS3L, DMAP1,
DNAJA4, DTX3L, ECSIT, EDIL3, EGFL8, EGFR, EHBP1L1, ELL, ENC1, ENG, EPB41L2, EPB41L3, EPB41L5, EPHA2, EPHB1, EPHB2, ERBIN, ERLIN2, EVA1A, EXOC1, EZR, FABP3, FAM120B, FAM171A1, FBLN5,
FBXO16, FBXW11, FCHSD2, FKBP5, FLCN, FMNL3, FOXN3, FZD6, GAS2L1, GFOD1, GLRX, GNAS, GNB2, GNB4, GNG2, GPATCH1, GPR156, GPRC5A, GPRIN1, GPSM2, GRAMD1A, GTSE1, HAPLN3, HAUS7, HCFC2,
HMOX1, HOMER1, HSPG2, HTRA1, HUNK, IFFO2, IL12RB1, IL6ST, INSR, INTS11, IQGAP1, IQSEC1, ISLR, ITGA3, ITSN1, ITSN2, KANK3, KANSL2, KATNB1, KIF17, KIF5A, KLC1, KLHL41, KMT2D, KPTN,
L1CAM, LAIR1, LDHB, LGALS8, LHFPL2, LINGO1, LRIF1, LRP12, LRRC15, LSR, LZTS1, LZTS2, MADD, MAGED2, MAP7, MAT2B, MCAM, MEX3C, MIB1, MIMS2, MISP, MKLN1, MMP15, MPZL1, MSN,
MTPN, MYBL2, MYL4, MYO10, MYO5B, MYO9A, NANOS1, NCAM1, NCKIPSD, NF2, NFX1, NHERF2, NHSL2, NKTR, NMT1, NOTCH2, NOTCH3, NPTN, NRAS, NUBP2, NUDC, NUP35, OBSCN, OCLN, ODR4,
OTULIN, PACS1, PACSIN3, PALM, PALM2AKAP2, PALS1, PCDH7, PCDHGA2, PCMTD1, PCNX4, PDCD7, PDGFRA, PDLIM1, PER1, PHF20L1, PIK3AP1, PIP4K2A, PIP5K1A, PITPNM3, PKN1, PKP4, PLCD3, PLEKHH2, PLXNA4, PNISR,
PPP1CA, PPP1R13B, PPP1R16A, PPP1R18, PPP4C, PRKCSH, PROSER2, PRRT2, PRX, PTPRS, PXDC1, RAB13, RAB27B, RAD51C, RALA, RALGAPA2, RAPH1, RASAL2, RASSF3, RCCD1, RDX, REPS1, RGS3, RHOBTB2, RNF114,
RNF8, ROBO1, RTN4R, S100A2, SAMD1, SAMHD1, SCIN, SCRIB, SDC2, SDC4, SLC12A2, SLC20A1, SLC2A3, SLC41A3, SLC4A2, SLC4A7, SMIM8, SMOC1, SNAP23, SNAP25, SPECC1, SPINT1, SPPL3, SRPK1, SRPRB,
SSH1, STAMBP, STAMBPL1, STX18, STX4, STXBP4, SUCLG2, SUMF2, SYTL2, TBC1D10A, TGFBR1, TGFBR2, TJP2, TMEM101, TMTC4, TNK2, TOR2A, TPRN, TRIML2, TRMU, TRPM4, TTC17, TTLL10, TTYH1, TUBGCP5,
TULP3, TWF2, TXNDC11, UBAC1, UBQLN2, UQCC1, UQCC3, USP20, USP4, VANGL1, VBP1, VCPIP1, VPS50, VSIG4, VWCE, WASF2, WDR12, XIAP, XRN1, YES1, YIPF4, YTHDC1, ZBTB33, ZDHHC5, ZDHHC8,
ZNF407, ZNF503
